# brain cancer

Organism: Danio rerio
Source: Alliance of Genome Resources disease annotations
Further genes annotated only to more specific terms: 365
Evidence codes: IEA electronic annotation; TAS traceable author statement

A central nervous system cancer that is characterized by the growth of abnormal cells in the tissues of the brain.

Associated genes (47):
- dlg3 (discs large MAGUK scaffold protein 3): implicated via orthology, IEA based on dlg1 (Dme)
- nras (NRAS proto-oncogene, GTPase): implicated via orthology, IEA based on Ras85D (Dme)
- numb (NUMB endocytic adaptor protein): implicated via orthology, IEA based on numb (Dme)
- myca (MYC proto-oncogene, bHLH transcription factor a): implicated via orthology, IEA based on Myc (Dme)
- hnrnpl2 (heterogeneous nuclear ribonucleoprotein L2): marker via orthology, IEA based on HNRNPL (Hsa)
- prox3 (prospero homeobox 3): implicated via orthology, IEA based on pros (Dme)
- prox1a (prospero homeobox 1a): implicated via orthology, IEA based on pros (Dme)
- top2a (DNA topoisomerase II alpha): marker via orthology, IEA based on TOP2A (Hsa)
- insm1a (INSM transcriptional repressor 1a): implicated via orthology, IEA based on nerfin-1 (Dme)
- l3mbtl1 (L3MBTL histone methyl-lysine binding protein 1): implicated via orthology, IEA based on l(3)mbt (Dme)
- dlg1a (discs large MAGUK scaffold protein 1a): implicated via orthology, IEA based on dlg1 (Dme)
- notch3 (notch receptor 3): implicated via orthology, IEA based on N (Dme)
- notch1b (notch receptor 1b): implicated via orthology, IEA based on N (Dme)
- lats1 (large tumor suppressor kinase 1): implicated via orthology, IEA based on wts (Dme)
- l3mbtl1b (L3MBTL histone methyl-lysine binding protein 1b): implicated via orthology, IEA based on l(3)mbt (Dme)
- vps26b (VPS26, retromer complex component B): implicated via orthology, IEA based on Vps26 (Dme)
- tert (telomerase reverse transcriptase): implicated via orthology, IEA based on TERT (Hsa)
- gpsm2 (G protein signaling modulator 2): implicated via orthology, IEA based on pins (Dme)
- l3mbtl4 (L3MBTL histone methyl-lysine binding protein 4): implicated via orthology, IEA based on l(3)mbt (Dme)
- notch1a (notch receptor 1a): implicated via orthology, IEA based on N (Dme)
- dlg1b (discs large MAGUK scaffold protein 1b): implicated via orthology, IEA based on dlg1 (Dme)
- vps26a (VPS26, retromer complex component A): implicated via orthology, IEA based on Vps26 (Dme)
- llgl1 (LLGL scribble cell polarity complex component 1): implicated via orthology, IEA based on l(2)gl (Dme)
- l3mbtl3 (L3MBTL histone methyl-lysine binding protein 3): implicated via orthology, IEA based on l(3)mbt (Dme)
- llgl2 (LLGL scribble cell polarity complex component 2): implicated via orthology, IEA based on l(2)gl (Dme)
- lats2 (large tumor suppressor kinase 2): implicated via orthology, IEA based on wts (Dme)
- rad21a (RAD21 cohesin complex component a): implicated, TAS (hi2529Tg) PMID:33266037
- nr2e1 (nuclear receptor subfamily 2, group E, member 1): implicated via orthology, IEA based on tll (Dme)
- aurka (aurora kinase A): implicated via orthology, IEA based on aurA (Dme)
- mycb (MYC proto-oncogene, bHLH transcription factor b): implicated via orthology, IEA based on Myc (Dme)
- hrasa (HRas proto-oncogene, GTPase a): implicated via orthology, IEA based on Ras85D (Dme)
- prox2 (prospero homeobox 2): implicated via orthology, IEA based on pros (Dme)
- pcdh1a (protocadherin 1a): marker via orthology, IEA based on PCDH1 (Hsa)
- scrib (scribble planar cell polarity protein): implicated via orthology, IEA based on scrib (Dme)
- zgc:55558 (zgc:55558): implicated via orthology, IEA based on Ras85D (Dme)
- pcdh1b (protocadherin 1b): marker via orthology, IEA based on PCDH1 (Hsa)
- vps26bl (vacuolar protein sorting 26 homolog B, like): implicated via orthology, IEA based on Vps26 (Dme)
- hes1 (hes family bHLH transcription factor 1): implicated via orthology, IEA based on dpn (Dme)
- hes4 (hes family bHLH transcription factor 4): implicated via orthology, IEA based on dpn (Dme)
- dlg2 (discs large MAGUK scaffold protein 2): implicated via orthology, IEA based on dlg1 (Dme)
- hnrnpl (heterogeneous nuclear ribonucleoprotein L): marker via orthology, IEA based on HNRNPL (Hsa)
- hrasb (HRas proto-oncogene, GTPase b): implicated via orthology, IEA based on Ras85D (Dme)
- insm1b (INSM transcriptional repressor 1b): implicated via orthology, IEA based on nerfin-1 (Dme)
- dlg4b (discs large MAGUK scaffold protein 4b): implicated via orthology, IEA based on dlg1 (Dme)
- cdk5 (cyclin dependent kinase 5): implicated via orthology, IEA based on CDK5 (Hsa)
- gpsm1b (G protein signaling modulator 1b): implicated via orthology, IEA based on pins (Dme)
- aurkb (aurora kinase B): implicated via orthology, IEA based on aurA (Dme)

Identifier: DOID:1319
Synonyms: brain cancers; brain neoplasm, adult; cancer of brain; malignant brain tumour; malignant primary brain neoplasm; malignant primary brain tumor
Parent terms: is a central nervous system cancer; is a Brain Neoplasms
Child terms with annotated genes: brain glioma (41); supratentorial cancer (214); atypical teratoid rhabdoid tumor (3); high grade glioma (323); germinoma (43); infratentorial cancer (26)
